gamma-delta T cell activation (GO:0046629)
Mus musculus, miEAA, GO Annotations indirect mature

microRNAs (16):
- mmu-miR-136-5p
- mmu-miR-149-5p
- mmu-miR-1894-5p
- mmu-miR-194-5p
- mmu-miR-329-3p
- mmu-miR-338-5p
- mmu-miR-340-5p
- mmu-miR-362-3p
- mmu-miR-362-5p
- mmu-miR-466f-5p
- mmu-miR-466i-3p
- mmu-miR-466l-3p
- mmu-miR-541-5p
- mmu-miR-592-5p
- mmu-miR-669n
- mmu-miR-694
